Organism: Homo sapiens
Source: Harmonizome dataset GO Cellular Component Annotations 2015
Set type: cellular component

Genes (1):
SLX4

Gene set: slx1-slx4 complex
A heterodimeric protein complex that possesses an endonuclease activity that specifically cleaves certain types of branched DNA structures; because such structures often form during the replication ribosomal DNA (rDNA) repeats, the complex plays a role in the maintenance of rDNA. The subunits are known as Slx1 and Slx 4 in budding and fission yeasts, and are conserved in eukaryotes. (Gene Ontology, GO_0033557)
Link: http://amigo.geneontology.org/amigo/term/GO:0033557
